precatalytic spliceosome
Macaca mulatta, Gene Ontology annotations

A spliceosomal complex that is formed by the recruitment of a preassembled U5-containing tri-snRNP to the prespliceosome. Although all 5 snRNPs are present, the precatalytic spliceosome is catalytically inactive. The precatalytic spliceosome includes many proteins in addition to those found in the associated snRNPs.

Identifier: GO:0071011
Parent terms: is a spliceosomal complex
Child terms with annotated genes: U2-type precatalytic spliceosome (43); U12-type precatalytic spliceosome (28)
Aspect: cellular component
Evidence codes: IBA biological aspect of ancestor; IEA electronic annotation

Genes annotated directly (2):
- KIN (Kin17 DNA and RNA binding protein): is active in, IEA
- SNRPD1 (small nuclear ribonucleoprotein D1 polypeptide): part of, IEA; IBA

Genes annotated directly: part of, IEA (27):
DDX23, EFTUD2, LOC719351, LSM4, LSM5, LSM6, LSM7, PRPF3, PRPF31, PRPF8, RBM42, SF3A1, SF3A2, SF3A3, SF3B1, SF3B3, SF3B5, SF3B6, SNRNP200, SNRNP40, SNRPA, SNRPA1, SNRPB, SNRPB2, SNRPC,
TXNL4A, USP39

Genes annotated directly: part of, IBA (11):
- A0A1D5R225
- F7HQG4
- LSM2 (LSM2 homolog, U6 small nuclear RNA and mRNA degradation associated)
- LSM3 (LSM3 homolog, U6 small nuclear RNA and mRNA degradation associated)
- PRPF38B (pre-mRNA processing factor 38B)
- RBMX2 (RNA binding motif protein X-linked 2)
- SMU1 (SMU1 DNA replication regulator and spliceosomal factor)
- SNRNP35 (small nuclear ribonucleoprotein U11/U12 subunit 35)
- SNRPD3 (small nuclear ribonucleoprotein D3 polypeptide)
- SNRPE (small nuclear ribonucleoprotein polypeptide E)
- WBP4 (WW domain binding protein 4)

Genes annotated directly: part of, IBA; IEA (12):
- SNRPG (small nuclear ribonucleoprotein polypeptide G)
- SNRNP70 (small nuclear ribonucleoprotein U1 subunit 70)
- PHF5A (PHD finger protein 5A)
- SF3B4 (splicing factor 3b subunit 4)
- PRPF38A (pre-mRNA processing factor 38A)
- SNU13 (small nuclear ribonucleoprotein 13)
- SF3B2 (splicing factor 3b subunit 2)
- SNRNP27 (small nuclear ribonucleoprotein U4/U6.U5 subunit 27)
- SART1 (spliceosome associated factor 1, recruiter of U4/U6.U5 tri-snRNP)
- SNRPD2 (small nuclear ribonucleoprotein D2 polypeptide)
- LSM8 (LSM8 homolog, U6 small nuclear RNA associated)
- PRPF4 (pre-mRNA splicing tri-snRNP complex factor PRPF4)

Further genes annotated to more specific terms (15):
- MFAP1 (microfibril associated protein 1)
- DHX16 (DEAH-box helicase 16)
- BUD13 (BUD13 homolog)
- SNIP1 (Smad nuclear interacting protein 1)
- MAGOHB (mago homolog B, exon junction complex subunit)
- SRRM2 (serine/arginine repetitive matrix 2)
- SCNM1 (sodium channel modifier 1)
- CWC27 (CWC27 spliceosome associated cyclophilin)
- IK (IK cytokine)
- CWC22 (CWC22 spliceosome associated protein homolog)
- SNRNP48 (small nuclear ribonucleoprotein U11/U12 subunit 48)
- PRP4K (pre-mRNA processing factor kinase PRP4K)
- TXNL4B (thioredoxin like 4B)
- RNF113A (ring finger protein 113A)
- CENATAC (centrosomal AT-AC splicing factor)
